regulation of microtubule polymerization or depolymerization (GO:0031110)
Caenorhabditis elegans, WormEnrichr library Coexpression Predicted GO Biological Process 2018

Set type: genes predicted for the term from their co-expression with genes already linked to it

Genes (130):
agt-1, alg-2, ari-1.4, arx-5, atf-2, B0336.13, bro-1, cam-1, ccf-1, cdc-25.2, cdc-37, cdk-9, cec-7, ceh-36, ces-1, clec-78, coh-1, col-121, col-76, com-1, cox-17, cpf-2, crb-1, cya-1, cyk-4,
cyn-13, did-2, div-1, djr-1.1, dot-1.1, dxbp-1, dyf-3, egl-46, emr-1, ergo-1, eya-1, F29A7.6, F33H2.3, F35H10.5, F37F2.2, F40A3.3, F47G4.4, F48F7.3, fax-1, gei-4, grdn-1, gtf-2H4, hbl-1, hch-1, hda-1,
hda-10, hmg-12, hpl-2, icp-1, K07C11.10, laat-1, lem-4, lin-52, lmtr-2, lsm-5, lsm-6, mab-20, mat-3, mcd-1, mcm-10, mcm-7, mcrs-1, mig-14, mxl-2, mys-2, nab-1, nasp-2, ndua-7, nhx-1, nono-1,
nphp-1, npp-16, npp-20, ntl-3, paa-1, par-2, par-6, pbs-1, pcn-1, pfs-2, phf-10, pif-1, polh-1, psf-2, R12E2.13, rga-4, rhgf-2, rnf-113, rnp-5, romo-1, rsp-1, rsp-5, sam-10, sap-49, set-26,
skp-1, smg-9, snr-2, snr-6, spd-1, spt-4, sqt-3, srrt-1, sup-26, swsn-2.2, T19H12.2, taf-6.1, tba-1, tba-2, tbcc-1, tdp-1, tipn-1, tlk-1, ubc-12, ubc-14, unc-34, ung-1, vps-2, vps-72, wbp-11,
wdr-5.1, Y49F6B.9, Y54G2A.18, Y71F9AR.2, ZK973.9
